GO term: piccolo histone acetyltransferase complex
Species: Dictyostelium discoideum
Database: Gene Ontology annotations
Description: A heterotrimeric H4/H2A histone acetyltransferase complex with a substrate preference of chromatin over free histones. It contains a subset of the proteins found in the larger NuA4 histone acetyltransferase complex; for example, the S. cerevisiae complex contains Esa1p, Yng2p, and Epl1p.
Identifier: GO:0032777
Parent terms: is a protein-containing complex
Aspect: cellular component
Evidence codes: IBA biological aspect of ancestor

Genes annotated directly (1):
- DDB_G0287727 (hypothetical protein): part of, IBA
